Vascular Progenitor cell:Blood
Homo sapiens, Enrichr library CellMarker Augmented 2021

Set type: marker genes of a cell type
Resource: http://biocc.hrbmu.edu.cn/CellMarker/

Genes (100):
HJURP, CDC25A, TYMS, ANLN, PRKDC, DEPDC1B, UHRF1, HMMR, NDC80, KIF15, ASPM, HNRNPA1, CEP55, ORC1, TTK, MCM10, TROAP, KIF18B, DEPDC1, NCAPH, ZWINT, MCM6, BUB1B, UBE2C, CDCA8,
WDHD1, CDCA7, BIRC5, E2F7, CDCA5, CDCA2, SKA3, MCM4, FANCI, CHEK1, CENPU, NUF2, MELK, PRC1, CENPF, MYBL2, RAD54L, CENPA, E2F8, ESPL1, PBK, TOP2A, CLSPN, CDK1, KIT,
DNMT3B, EXO1, POLQ, CDC20, CDC7, CIT, KIFC1, SMARCC1, KIF11, KIF20A, DTL, CCNA2, CDC45, DLGAP5, SMC4, PLK4, MCM3, RAD51AP1, FOXM1, TPX2, CENPE, DIAPH3, RRM1, NASP, NCAPG2,
NCAPG, TICRR, KIF14, IQGAP3, HELLS, MKI67, KIF2C, BUB1, CDC6, GTSE1, NEK2, NUSAP1, RACGAP1, KIF4A, MSH6, MND1, CDC25C, ARHGAP11A, CKAP2L, AURKB, KIF23, CCNB2, RRM2, CCNB1, KNTC1
